Organism: Candida tropicalis MYA-3404
Source: Gene Ontology annotations
Aspect: biological process
Evidence codes: IEA electronic annotation

Genes annotated directly (2):
- HOG1 (mitogen-activated protein kinase): acts upstream of or within, IEA
- SKO1 (Sko1p): acts upstream of or within, IEA

GO term: stress-activated MAPK cascade
A MAPK cascade that starts with the activation of a stress-activated MAP kinase cascade.
Identifier: GO:0051403
Synonyms: stress-activated MAPK signaling pathway; stress-activated MAPK signalling pathway; stress-activated MAPKKK cascade; stress-activated MAPKKK signaling pathway; stress-activated MAPKKK signalling pathway
Parent terms: is a MAPK cascade; is a stress-activated protein kinase signaling cascade
